Organism: Homo sapiens
Source: Rat Genome Database disease ontology annotations
Evidence codes: IAGP association of genotype and phenotype

Genes annotated directly (1):
- SLC37A4 (solute carrier family 37 member 4): IAGP from ClinVar PMID:25741868

Disease: Glucose-6-Phosphate Translocase Deficiency
Identifier: DOID:9002258
Parent terms: is a glycogen storage disease I
